Nodular glomerulosclerosis
Homo sapiens, Enrichr library DisGeNET

Set type: genes associated with a disease
Resource: https://www.disgenet.org

Genes (52):
- INS (insulin)
- PRKCE (protein kinase C epsilon)
- CD59 (CD59 molecule (CD59 blood group))
- APOE (apolipoprotein E)
- CCL2 (C-C motif chemokine ligand 2)
- IGF1 (insulin like growth factor 1)
- VDAC2 (voltage dependent anion channel 2)
- CD36 (CD36 molecule (CD36 blood group))
- NFE2L2 (NFE2 like bZIP transcription factor 2)
- ADIPOQ (adiponectin, C1Q and collagen domain containing)
- ELMO1 (engulfment and cell motility 1)
- PPARG (peroxisome proliferator activated receptor gamma)
- DGKH (diacylglycerol kinase eta)
- SLC2A1 (solute carrier family 2 member 1)
- APOL1 (apolipoprotein L1)
- AXL (AXL receptor tyrosine kinase)
- REN (renin)
- TGFBR2 (transforming growth factor beta receptor 2)
- MDK (midkine)
- TGFBI (transforming growth factor beta induced)
- RAPGEF5 (Rap guanine nucleotide exchange factor 5)
- ANGPT1 (angiopoietin 1)
- KLK1 (kallikrein 1)
- TNFAIP1 (TNF alpha induced protein 1)
- KDR (kinase insert domain receptor)
- APRT (adenine phosphoribosyltransferase)
- CDKN1A (cyclin dependent kinase inhibitor 1A)
- AOC3 (amine oxidase copper containing 3)
- CNDP2 (carnosine dipeptidase 2)
- ALB (albumin)
- FN1 (fibronectin 1)
- RELA (RELA proto-oncogene, NF-kB subunit)
- TINAG (tubulointerstitial nephritis antigen)
- FABP4 (fatty acid binding protein 4)
- MIR145 (microRNA 145)
- AGT (angiotensinogen)
- ACE (angiotensin I converting enzyme)
- VDAC1 (voltage dependent anion channel 1)
- CNDP1 (carnosine dipeptidase 1)
- TXNIP (thioredoxin interacting protein)
- PON1 (paraoxonase 1)
- ALPK1 (alpha kinase 1)
- SEMA3A (semaphorin 3A)
- VEGFA (vascular endothelial growth factor A)
- SOD2 (superoxide dismutase 2)
- NOS3 (nitric oxide synthase 3)
- SERPINE1 (serpin family E member 1)
- COL4A1 (collagen type IV alpha 1 chain)
- ACE2 (angiotensin converting enzyme 2)
- TGFB1 (transforming growth factor beta 1)
- AKR1B1 (aldo-keto reductase family 1 member B)
- GAS6 (growth arrest specific 6)
